PRELP (Homo sapiens): relations recorded in curated interaction databases

PRELP interacts with ACE2 (BioGRID) [PMID 36057605]; ACKR2 (BioGRID) [PMID 33961781]; AMD1 (IntAct/BioGRID) [PMID 26186194, 28514442, 33961781]; CKAP4 (IntAct/BioGRID) [PMID 26186194, 28514442, 33961781]; CLGN (BioGRID) [PMID 33961781]; COL14A1 (IntAct/BioGRID) [PMID 26186194, 28514442, 33961781]; COL1A1 (BioGRID/HPRD) [PMID 11847210]; COL2A1 (BioGRID/HPRD) [PMID 11847210]; CUL9 (BioGRID) [PMID 33961781]; DHRS4 (IntAct/BioGRID) [PMID 26186194, 28514442, 33961781]; FBLN2 (BioGRID/HPRD) [PMID 11847210]; FBXO2 (BioGRID) [PMID 33961781]; FN1 (HPRD) [PMID 11847210]; FRAS1 (BioGRID) [PMID 33961781]; FSTL1 (IntAct/BioGRID) [PMID 28514442]; HSPA5 (BioGRID) [PMID 33961781]; HSPG2 (BioGRID/HPRD) [PMID 11847210]; MEGF8 (BioGRID) [PMID 33961781]; MISP (BioGRID) [PMID 33961781]; NAGK (BioGRID) [PMID 33961781]; NID1 (HPRD) [PMID 11847210]; NR3C1 (BioGRID) [PMID 31182584]; OS9 (BioGRID) [PMID 33961781]; P3H3 (BioGRID) [PMID 33961781]; PON2 (BioGRID) [PMID 33961781].
PRELP interacts with PPP1CA (IntAct) [PMID 25593058]; PPP2R2D (BioGRID) [PMID 26186194, 33961781]; SEZ6L2 (BioGRID) [PMID 33961781]; SIL1 (BioGRID) [PMID 33961781]; TRIM68 (IntAct/BioGRID) [PMID 26186194, 28514442, 33961781]; TSEN2 (BioGRID) [PMID 26186194]; UFL1 (BioGRID) [PMID 32807901]; WDTC1 (BioGRID) [PMID 33961781]; YTHDF1 (BioGRID) [PMID 26186194].